5'-tyrosyl-DNA phosphodiesterase activity
Gallus gallus, Gene Ontology annotations

Catalysis of the hydrolysis of 5'-phosphotyrosyl groups formed as covalent intermediates (in DNA backbone breakage) between DNA topoisomerase II and DNA.

Identifier: GO:0070260
Parent terms: is a tyrosyl-DNA phosphodiesterase activity
Aspect: molecular function
Evidence codes: IBA biological aspect of ancestor; IEA electronic annotation; ISS sequence or structural similarity

Genes annotated directly (2):
- A0A8V0XVJ6: enables, IBA; IEA
- TDP2 (tyrosyl-DNA phosphodiesterase 2): enables, ISS; IBA
